Gene list: Erythromelalgia primary
Species: Homo sapiens
Database: Enrichr library Rare Diseases AutoRIF ARCHS4 Predictions
Set type: genes associated with a disease
Resource: https://amp.pharm.mssm.edu/geneshot/

Genes (200):
ABTB1, ACSL1, ADAM8, ADGRE1, ADGRE2, AIF1, ALDH2, ALOX5, AOAH, AP5B1, APOBR, AQP9, ARAP1, ARHGAP25, ARHGAP27, ARRB1, ARRB2, ASAH1, ATG16L2, BACH1, BCL3, BCL6, C19orf38, C5AR1, CASP4,
CCR1, CD14, CD300LB, CD302, CD4, CD68, CEACAM3, CFLAR, CFP, CHST15, CLEC12A, CLEC4E, CLEC7A, CPPED1, CR1, CSF1R, CSF2RB, CTSS, CXCL16, CXCR2, CYBB, CYP4F3, CYTH4, DAPP1, DDX60L,
DENND3, DOCK8, DOK3, DPEP2, EMILIN2, EVI2B, FCER1G, FCGRT, FERMT3, FGL2, FGR, FMNL1, FPR1, FPR2, FRAT1, GBP2, GK, GLT1D1, GMIP, GPR84, GPSM3, HCK, HCLS1, HK3, HLA-E,
HRH2, IGSF6, IL17RA, IL1R2, IL6R, IRAK3, IRF1, ITGAM, ITGAX, ITM2B, JAML, KCNE3, LAPTM5, LCP2, LGALS9, LILRA1, LILRA2, LILRA5, LILRA6, LILRB2, LILRB3, LILRB4, LIPN, LITAF, LRG1,
LRRC25, LRRK2, LYN, MAN2B1, MARCHF2, MEFV, MNDA, MOB3C, MPEG1, MX2, MXD1, MYO1F, NADK, NAMPT, NCF1, NCF1B, NCF2, NCF4, NCKAP1L, NCOA4, NFAM1, NINJ1, NLRC4, NOD2, NPL,
OGFRL1, OSCAR, P2RY13, PADI4, PARVG, PIK3AP1, PIK3R5, PILRA, PLBD1, PLCB2, PLEK, PLEKHO1, PLEKHO2, PLXNC1, PPM1M, PRKCD, PROK2, PSTPIP2, PTAFR, PTPRE, PTPRJ, RASGRP4, RASSF2, RIN3, RNF149,
RNF19B, SIGLEC14, SIGLEC5, SIGLEC9, SIRPA, SIRPB1, SIRPB2, SLC11A1, SLC12A6, SLC15A3, SLC43A2, SMAP2, SOD2, SORL1, SPI1, SQOR, SSH2, STEAP4, STX11, STXBP2, SUSD6, TBXAS1, TCIRG1, THEMIS2, TLR1,
TLR2, TLR4, TLR6, TLR8, TMBIM1, TMEM127, TMEM140, TMEM154, TMEM71, TMT1A, TNFAIP2, TNFRSF10C, TNFRSF1B, TNFSF13, TOM1, TREM1, TREML3P, TREML4, TYMP, VAV1, VNN1, VNN2, VSIR, WAS, WIPF1
